Organism: Homo sapiens
Source: GenCC gene-disease validity submissions

Genes (1):
- HBB (hemoglobin subunit beta): supportive (autosomal recessive, Orphanet) PMID:20301551

Disease: sickle cell-hemoglobin E disease syndrome
Identifier: MONDO:0016671
